macrophage activation involved in immune response
Bos taurus, Gene Ontology annotations

A change in morphology and behavior of a macrophage resulting from exposure to a cytokine, chemokine, cellular ligand, or soluble factor, leading to the initiation or perpetuation of an immune response.

Identifier: GO:0002281
Synonyms: macrophage polarization involved in immune response
Parent terms: is a leukocyte activation involved in immune response; is a macrophage activation; part of myeloid cell activation involved in immune response
Child terms with annotated genes: microglial cell activation involved in immune response (3)
Aspect: biological process
Evidence codes: IBA biological aspect of ancestor; IEA electronic annotation; ISS sequence or structural similarity

Genes annotated directly (5):
- LOC514978 (lipopolysaccharide-binding protein): involved in, IBA
- LBP (lipopolysaccharide binding protein): involved in, IBA; IEA; ISS
- SBNO2 (strawberry notch homolog 2): involved in, IBA; IEA
- NMI (N-myc and STAT interactor): involved in, IEA; ISS
- SYK (spleen associated tyrosine kinase): involved in, IBA; IEA

Genes annotated directly: involved in, IEA (4):
- DYSF (dysferlin)
- PLCG2 (phospholipase C gamma 2)
- IFNG (interferon gamma)
- IFI35 (interferon induced protein 35)

Further genes annotated to more specific terms (3):
- CX3CR1 (C-X3-C motif chemokine receptor 1)
- GRN (granulin precursor)
- TYROBP (transmembrane immune signaling adaptor TYROBP)
